A4 noradrenergic cell group
Mus musculus, Enrichr library Allen Brain Atlas

Set type: genes expressed above or below the brain average in a brain structure
Resource: http://www.brain-map.org/

Up-regulated or higher (301):
Cog7, Alpl, Plekhg2, Foxf1, Slc30a7, Tmem176b, Flt1, As3mt, Cd82, Bloc1s1, Unc5cl, Sfxn4, Pbxip1, Scarf2, Ggh, Ebf2, Cldn2, Scml4, Fzd4, Ttc21a, Dock6, Ttc12, Fancm, Ak7, Sorbs3,
Shc4, Kif9, Ddx52, Isyna1, Adamtsl2, Prdm16, Tns1, Guca2b, Foxr1, Prps2, Cpt1a, Mxra8, Casp6, Pyroxd2, Plekhn1, Tekt1, Dipk1c, C16ORF78, Hoxc9, Pgpep1l, Lrat, Moxd1, Rbpms, Hccs, Als2,
Tekt4, RNASET2, Ca12, Mnx1, Prlr, Mrgprd, Tecrl, Id3, Rbp1, Dmrta1, Col8a1, Ubxn10, C11ORF97, Pax7, Igfbp7, Cd9, Fzd6, Parp12, Mmut, Cd69, Taf3, Bcar3, Emx2, Dnajc3, Krt31,
S100a13, Erlin2, Hemgn, Tph1, Prr15, Pikfyve, Gpr4, Ptprb, Lrp8, Smpdl3a, Plekhg3, Ctnna1, Cyp7a1, Myo10, Sod3, C6ORF118, Spint2, Olfml1, Shkbp1, Cfap100, Gas6, Mycbp, Btla, Ace, Arhgap5,
Sorcs1, Aqp1, Igsf6, Foxj1, Ovgp1, Cc2d1b, Lrrc46, Wfdc2, Ttc23l, Cd63, Slc67a1, Cln8, F13a1, Higd1b, Pcolce, Ppfibp2, Tmem207, Ncr1, Lgals3bp, ZNF558, Zfp423, Dbh, Kdm5d, Rp2, Naga,
Pltp, Nhlh2, Phox2a, Ly6g6c, Sycp2, Tbc1d9, Atox1, Slc5a3, Vcam1, Atr, Card9, C21ORF62, Wnt6, Il7r, Stra6, C2ORF82, Adgrv1, Cd164, Guca1a, Hadhb, Cab39l, Slc6a2, Lsp1, Capsl, Akna,
Anxa2, Mael, Cyth2, Egflam, Vegfd, Slc2a1, Col13a1, Itpkb, Sema3b, Ca9, Lamb2, Dnali1, Rgs5, Tcn2, Cul4b, Chd1, Spata18, Pank2, Lman1, Slc31a1, Elovl7, Acy3, Zbtb40, ERVFRD-1, Pcbd1,
Cltrn, Cflar, Col8a2, Ccdc34, Ccl11, Maoa, Ephx1, Slc19a1, Slc16a9, Pon2, Slc25a13, Cd151, Prelp, Lrp5, Slc4a5, Odad4, Lrrc69, Ccdc157, Ltbp1, Bmp6, Tysnd1, Epas1, Tmem204, Krt28, Cldn16,
Tmem72, Itih5, Cobll1, Rraga, Cgnl1, Etfb, Gstcd, Pdk4, Acaa2, Sall1, Dap, Ctsc, Dbi, Ing3, Pcolce2, C10ORF107, Ttr, C1ORF177, S100a8, Clic3, Cldn1, Aldh2, Dnai4, Slc24a5, Ppef1,
Aldh7a1, Asb14, Hmox1, Sostdc1, Ccdc180, Sp1, Or51i2, Kcna7, Naglu, Efs, Limd1, Itgb2, Igfbp2, Parp4, Pof1b, Bicc1, Nbr1, Rlim, Serpinb6a, Mavs, Pdgfrb, Vwce, Folr1, Alas2, Ahcyl2,
Gng4, Msx1, Odf1, Slco5a1, Rida, Mpeg1, Wls, Rpia, Igsf5, T, Timp3, Cbfb, Nsl1, Fzd7, Lgals2, Mr1, Lsm5, Pdia2, Ca14, Arglu1, Smo, Spn, Mtrf1l, Cyp26b1, Dydc1,
Kl, Gpr65, Pm20d1, Ctsz, Dhrs13, Krt73, Fads1, Atp4a, Cyb5rl, Acadsb, Phldb2, Fhad1, Tmem237, Ttc16, Rbm3, Sntb1, Ctnnal1, Rnf152, Wfikkn2, Taar9, Atp11a, Dnajc1, Rab33b, Emb, Hectd3,
F5

Down-regulated or lower (300):
Aadat Acot8 Acsf3 Actbl2 Acvr2b Ada Adh4 Ahsg Amotl1 Ankrd13c Ankrd13d Ap3d1 Appbp2 Arf3 Arhgap19 Arl14 Arpp21 Bnc1 Asxl3 Atp11b Atp5pb AW554918 Batf3 Bcl2l2 Bcl7c
Bdkrb1 Bdnf Bhlha15 Blcap Bnip2 Boll Bpifb3 Brd8 C10ORF35 C1ORF123 C1QTNF9B C21ORF59 C6ORF211 Ca4 Ca8 Camk2d Cav3 Cd3d Cd86 Cdc20 Cdc42ep2 Cdca3 Cdca7 Cdh8 Cdk1
Celsr3 Cercam Chac2 Ciao3 Cinp Cldn6 Cldn7 Clspn Cmas Cnga1 Cnot10 Col22a1 Coro1c Cox7a2 Cpa1 Cry2 Csnk2a1 Cul2 Cwc15 Cxcl13 Dcaf17 Dclre1b Dctpp1 Dcxr Ddx39b
Dera Dgkk Dhfr Dkkl1 Dap3 Dlx6 Dnase1l3 Dok3 Dpf1 Ect2 Eddm3b Eif4ebp2 Enox1 Epm2aip1 Epn2 Epsti1 Ercc8 Exosc2 Fam98c Farp2 Fbp2 Fermt1 Fhit Fmo1 Frat1
Gabbr2 Gabra4 Gabrb3 Gbp7 Gbx1 Gk Glt6d1 Gpr35 Gpr37l1 Grhl1 Grin2b Grpr Gsta3 Gtf3c5 Habp2 Hars2 Heatr1 Herc1 Hgfac Higd1c Hook2 Htr1a Ier3ip1 Ifit1bl2 Igfbp1
Igsf8 Il18bp Il18rap Il23r Il27ra Il34 Ilk Ilkap Irf7 Itga11 Jph4 Kat2a Katnal2 Kcnb1 Kcnh5 Kcnj2 Klhl10 Kras Kri1 L3mbtl3 Lancl2 Lap3 Lbx1 Lime1 Lingo1
Lipc Llgl2 Lmbr1 Lmo1 Lrrc25 Lrrc40 Lrrc45 Lsm6 Lypd6 Mapt Marcksl1 Mbl2 Med6 Metap1d Metap2 Mettl14 Mid1ip1 Mkln1 Mogat2 Mpo Mtrex Mybpc2 Myh4 Myoz1 N4bp2l1
Nadsyn1 Napepld Necab2 Neil3 Nol3 Nop16 Npy1r Nudt16 Nxnl1 Or8d4 OR8H1 P3h3 Pah Parp9 Pcdh1 Pcdha7 Pde8b Peli3 Pfdn2 Phf23 Pik3c2a Plb1 Plcxd3 Plk4 Plpp2
Podnl1 Polr2c Ppp2ca Ppp2r1a Pqbp1 Prkar2b Pkd1 Ptges3l Ptpn7 Ptprt Rab27a Rad51ap1 Rars2 Rbck1 Rbm19 Rbmx2 Rcc1 Rccd1 Rdh16 Retreg1 Ripply3 Rlbp1 Rmnd1 Rnf144b Rnf2
Rnpc3 Rnps1 Rpap2 Rxfp3 Samd11 Samd5 Sart3 Scgb3a2 Sdha Sdhaf4 Sec63 Serpinb11 Sf3a1 Sfxn2 Shisa9 Six3 Sla2 Slc13a5 Slc15a2 Slc22a16 Slc25a38 Slc49a4 Sltm Smc4 Smg5
Smpd4 Smu1 Smyd1 Snapc1 Snrpa1 Snrpd2 Spsb2 Sqor Add1 Ssh3 Ssr3 Stmn4 Tcea1 Tesk2 Tex2 Tmcc3 TMEM110-MUSTN1 Tmem17 Tmem245 Tnfrsf21 Tomm6 Tra2b Trappc3 Trib3 Trpm6
Tspyl1 Ttc8 Tubg2 Txndc9 Txnrd2 Ube2g2 Uckl1 Ucma Uhrf1 Uqcrc2 Uqcrq Vps37c Vti1b Xirp2 Xpo1 Xrcc2 Xrcc4 Yipf4 Zbtb8a Zdhhc4 Zfyve1 Zmat5 Zscan20 Zswim1 Zswim3
